Usher syndrome type 2A
Danio rerio, Alliance of Genome Resources disease annotations

An Usher syndrome type 2 characterized by moderate to severe sensorineural hearing loss, mainly affecting perception of high frequency sounds and progressive retinitis pigmentosa that has material basis in homozygous or compound heterozygous mutation in the USH2A gene on chromosome 1q41.

Identifier: DOID:0110838
Synonyms: USH2A; Usher syndrome, type IIA
Parent terms: is a Usher syndrome type 2
Evidence codes: IEA electronic annotation; TAS traceable author statement

Associated genes (3):
- pdzd7a (PDZ domain containing 7a): implicated via orthology, IEA based on PDZD7 (Hsa)
- ush2a (Usher syndrome 2A (autosomal recessive, mild)): implicated via orthology, IEA based on USH2A (Hsa), Ush2a (Mmu); IEA based on USH2A (Hsa) | implicated, TAS (rmc1) PMID:29777677; TAS (b1245) PMID:29777677
- pdzd7b (PDZ domain containing 7b): implicated via orthology, IEA based on PDZD7 (Hsa)
